Gene set: Nkx2-5 (mouse)
Organism: Mus musculus
Source: Enrichr library TRANSFAC and JASPAR PWMs
Set type: genes with a predicted binding motif of a transcription factor near the promoter
Resource: http://jaspar.genereg.net/html/DOWNLOAD/

Genes (515):
Pcdhga8 Sfi1 Gpr149 Slc22a30 Ercc6l Mir467a-4 Cox14 Amdhd1 Mettl15 Stxbp4 Cwc27 Ccl28 Snord116l2 Filip1l Acp5 Hmg20b Fam3a Ngb Slc25a13 Lpar2 Mfsd1 Snora74a Ly6e Zfp236 Cd1d2
Or5an9 Zfp64 Lrrc41 Or2ad1 Kank3 Prkacb Or4c115 Kcnk6 Upp1 Mir1906-2 E330020D12Rik Gm1943 Mtarc1 Glrx3 Or7e177 Pcgf3 Il17c Or10d4 Fgfbp3 Dpp6 Fads1 Ifi44l Fam53a Gm4013 Klf14
Maged2 Nptx2 Mir467a-6 Nab1 Or2ah1 Vmn1r204 Mab21l3 Tmem60 Lclat1 BB019430 Haao Lcn4 Oat A530053G22Rik Or11g1 Or2b7 Ptchd4 Hectd2 Rn4.5s Gas2l2 Or4a69 Krtap3-3 Or9a2 Vti1b Snord61
Ssx2ip St8sia2 Masp1 Lsm4 Lrrtm1 Or4c15b Rpl21 Vezt Or2t1 Mir3074-2 Anks1b Myh1 Leprotl1 Fbxl17 Mir467a-1 Scgb2b2 Or2y1e Chl1 Lamp1 Pate6 Snx11 Jade2 Rab3gap2 Rab3ip Btg1c
Hyal3 S100a8 Ppib Cfl2 Cars1 Vmn2r24 Mlh1 Satl1 Ociad2 Vmn1r181 Prr27 Rnf34 Lcorl Mrps21 Trdmt1 Slc25a21 Tmprss11b C2cd2l Rundc1 Tmem164 Slc66a2 Slc17a3 Csn3 Or51ab3 Vamp7
Srd5a2 Acvr1b Epyc Rmi1 Lrrc51 Epha4 Prss35 Zfp738 Krr1 Adam34l Vmn1r116 Ccl11 Snap29 Slc37a1 Ccdc15 A330023F24Rik Fbxw16 Or8g36 Hoxa6 Foxp1 Mybl1 Hsp90aa1 Elovl5 Slc17a6 Klb
Miga1 Trat1 Inava Arap2 Ccdc32 Gm5127 Hhip Cyp4f13 Asb4 Coro2b 2310079G19Rik Pomt1 Pramel4 Or4k44 Cfh Arl10 Mir599 Rgs9 Myh13 Or10ag52 Hunk Ugt2b36 Dnaaf9 Osgin2 1700058G18RIK
AW554918 Bphl Mir467a-9 Nid2 Hey2 Fpgt Ltf Zfp389 Akap8 Fn1 Rbm48 AY512915 Mir467a-8 Mir674 Vmn1r95 Gast Pigp Lrig1 Senp8 Wscd2 Snord116l1 Rpn1 Ints1 Chp1 Gpatch2l
Mir875 Or8j3c Mir467a-2 Or4k15 Plek2 Omp Mrps18b Nop10 Cdx2 Vmn1r183 Try5 Sytl4 Wdtc1 Ints9 Itfg1 Ctsk Clec2l Spz1 Brinp3 Vmn1r27 Tmem222 Taldo1 Krt9 Mrpl42 C1qb
Tex26 Ttc8 Gm6812 Med13 Or4g17 Or12d15 Or5ac23 Wdr3 Ptch1 Dennd5a Slbp Mob3b Pias2 Mir467a-7 Tspyl5 Chmp1b2 Sgk2 Mucl2 Mrfap1 1110059E24Rik Smr2 Or4k40 Cop1 Robo3 Or6c3
Pkd2 Rpgrip1l Cs Prl3d1 Nsg1 Usp17lb Slitrk4 Ccdc50 Cplane1 Ankrd55 Or11g7 Or2y1 Klrh1 Cfap69 F8 Tmem132c Mgmt Vmn2r101 Gm12669 Prex2 B3galt2 Pigyl Bet1 Negr1 Selenoh
Helq Apcdd1 Sema6a Kcnh8 Pcnx4 Mrpl32 Hif1a Spata16 Mir467a-5 Or5k1 Rpl27a Or2m12 Cdh6 Psapl1 Guca1a Or1b1 Zpld1 Gpc3 Mir467a-3 Fam236f Rfpl4 Kbtbd7 Ripk2 Mak Elavl1
Prdx6b Serpinb3c Gabrq Nt5dc1 Mgat1 H2al1k Galnt4 Dnpep Abr Zscan4d Gfi1b Vmn2r47 Mir3097 Dhdh Defb37 Etnppl Pigr Rorb Tmod2 Adra1a Ankrd54 Slc27a5 Atp10d Canx Pglyrp4
Vstm4 Nr6a1 Myl1 Atosb Pcdha4b Tusc1 Qprt 4930526I15Rik Fgf10 Ntn4 Cd34 Nipsnap2 Zxdc Icosl Sprn Rps6kl1 Rrp1b Vmn1r143 Klhl15 Arih1 Myb Or2a54 Mettl27 Fbxo15 Kidins220
Ghitm Adgrl4 Me1 Wdr45 Capns2 Rlig1 Ribc2 Brpf3 Cdc34 Sgsm1 Slc25a53 Or5g25 Endov Sun1 Btn1a1 Or51l4 Col15a1 Rabgap1l Slc2a6 Galnt14 Clcc1 Sohlh2 Armc8 Or4c10b Adam10
Phf13 Nkx2-5 Ndufa5 Ttc33 Zfp677 Pdpr Cdc42se2 Atp6v0a2 Rpl31 Panx2 Pramel17 Mlkl Akr1c14 Asic4 Vmn1r58 Or4f62 Myd88 Cyp2b9 Abcc9 Pbsn Npm1 Tmem254 Zfp811 Fbxo6 Or7g28
Azgp1 Vmac Olig1 Taar4 Myo6 Or6c69b Ptprd Acsl4 Prkag2 Plcg1 Stox2 Tfpi Sall3 Mir873a Or52e19b 1810014F10RIK Dhx57 Cntf Slc35a3 Evl E330012B07Rik Ppil1 Lrrc56 Utp23 Thg1l
Cfap47 Tas2r118 Tmem208 Vmn1r22 Ccnyl1 Tigd4 Vmn2r26 Npdc1 Ildr1 Vmn2r87 Cenps Zcchc12 Mir331 Mir7-1 H1f5 Pam16 MIR1937B-1 Kif4 Ryr3 Or9g19 Ddx52 Cadps Hsph1 AI118078 Kcnn2
Prl8a6 Map3k9 Ifngr1 Lgals9 Prl3c1 H2-M10.4 Stam Ell3 Cyth3 Zbbx Naip5 Gabrb2 Cd209d Net1 C9orf72 Thnsl1 Apobec2 Mical2 Zfp354b Art1 Sh3kbp1 Ash2l D7Ertd443e Ska3 Clcnka
Isoc1 Cdk17 Or10aa1 Sprr2h Smlr1 Tcf20 Dnmbp Rbl2 Cisd1 Dek Mir1906-1 Cacybp Rims2 Zfyve16 Pctp Or5c1 Nopchap1 Ccn2 Susd6 Polr1b Tagln3 Mir218-1 Cyp2c65 Gpr19 Zfp658
Mir467a-10 Klhl25 Brwd3 Sox21 Zc3h11d Snord116 Rpp25 Mrtfb Sp110 Guca2b Spmap2 Zfp157 Tcea1 Ip6k2 Ugt2a3
